Organism: Mus musculus
Source: miEAA, GO Annotations indirect mature

microRNAs (2):
mmu-miR-149-5p, mmu-miR-15a-5p

microRNA set: regulation of monoatomic ion transmembrane transporter activity (GO:0032412)
